Organism: Mus musculus
Source: miEAA, GO Annotations indirect mature

microRNAs (11):
- mmu-miR-105
- mmu-miR-127-3p
- mmu-miR-150-5p
- mmu-miR-291a-3p
- mmu-miR-294-3p
- mmu-miR-295-3p
- mmu-miR-302a-3p
- mmu-miR-302b-3p
- mmu-miR-302d-3p
- mmu-miR-380-3p
- mmu-miR-5127

microRNA set: coenzyme A metabolic process (GO:0015936)
